Rad51B-Rad51C-Rad51D-XRCC2 complex
Mus musculus, Gene Ontology annotations

A DNA recombinase mediator complex that contains the Rad51 paralogs RAD51B, RAD51C, RAD51D, and XRCC2, or orthologs thereof.

Identifier: GO:0033063
Synonyms: BCDX2 complex
Parent terms: is a DNA recombinase mediator complex; is a nuclear protein-containing complex
Aspect: cellular component
Evidence codes: IBA biological aspect of ancestor; IEA electronic annotation; ISO sequence orthology; ISS sequence or structural similarity

Genes annotated directly (4):
- Rad51c (RAD51 paralog C): part of, ISS; IBA; IEA; ISO
- Rad51b (RAD51 paralog B): part of, IEA; ISS; IBA; ISO
- Rad51d (RAD51 paralog D): part of, ISS; IBA; IEA; ISO
- Xrcc2 (X-ray repair complementing 2): part of, IEA; ISS; IBA; ISO
